Organism: Homo sapiens
Source: miEAA, miRWalk GO mature

microRNAs (6):
hsa-miR-135a-5p, hsa-miR-16-5p, hsa-miR-195-5p, hsa-miR-26b-5p, hsa-miR-335-5p, hsa-miR-375-3p

microRNA set: GO0005143 interleukin 12 receptor binding
